Organism: Homo sapiens
Source: MSigDB 2026.2.Hs, GO biological process

Members (10):
- ADORA2A (adenosine A2a receptor)
- BTC (betacellulin)
- EDNRB (endothelin receptor type B)
- GNAI2 (G protein subunit alpha i2)
- HAS2 (hyaluronan synthase 2)
- HYAL2 (hyaluronidase 2)
- INPP5K (inositol polyphosphate-5-phosphatase K)
- NPPB (natriuretic peptide B)
- NPR1 (natriuretic peptide receptor 1)
- NPR3 (natriuretic peptide receptor 3)

Set: GOBP_POSITIVE_REGULATION_OF_URINE_VOLUME
positive regulation of urine volume
Exact source: GO:0035810
